fibrillar center
Canis lupus familiaris, Gene Ontology annotations

A structure found most metazoan nucleoli, but not usually found in lower eukaryotes; surrounded by the dense fibrillar component; the zone of transcription from multiple copies of the pre-rRNA genes is in the border region between these two structures.

Identifier: GO:0001650
Synonyms: fibrillar centre
Parent terms: is a cellular anatomical structure; part of nucleolus
Aspect: cellular component
Evidence codes: IBA biological aspect of ancestor; IEA electronic annotation

Genes annotated directly (1):
- TAF1C (TATA-box binding protein associated factor, RNA polymerase I subunit C): is active in, IBA | located in, IEA

Genes annotated directly: located in, IEA (74):
A0A8I3RYZ5, AFF4, AKNA, APEX2, ARHGAP32, ARHGAP33, ATF6, CAMK4, CDK7, CHCHD1, CNTNAP5, COIL, DEPDC1, DKC1, DSN1, EEF1D, EN2, ESRRA, FBL, FBLL1, FKBP6, FOXA1, FOXJ2, GTF3C3, HEATR1,
HOXB5, INO80C, IP6K1, IP6K2, KDM4A, LEO1, LOC119877539, METTL5, MUS81, NFIB, NFIC, NFKBIE, NOLC1, NOP53, NOP56, NOP58, NUAK1, PAF1, PAK6, PARP1, PLRG1, POLR1A, POLR1B, POLR1C, POLR1F,
POLR1G, PSPC1, RPP38, SAP30L, SMAD7, SMARCB1, STAG2, TAF4B, TAX1BP3, TCOF1, THYN1, TIAM2, TOP1, TRAF4, TRIM41, TTF1, URB1, USP44, UTP4, WDR33, WDR43, YY1, ZNF174, ZNF385B
